# GOBP_NUCLEAR_TRANSCRIBED_MRNA_CATABOLIC_PROCESS_NO_GO_DECAY

Organism: Mus musculus
Source: MSigDB 2026.2.Mm, GO biological process

nuclear-transcribed mRNA catabolic process, no-go decay

Members (7):
Cnot6 Csde1 Gtpbp2 Hbs1l Pde6c Pelo Tesk1

Exact source: GO:0070966
